Organism: Mus musculus
Source: Enrichr library MGI Mammalian Phenotype Level 4 2024
Set type: genes associated with a phenotype
Resource: http://www.informatics.jax.org/

Genes (88):
- Stat3 (signal transducer and activator of transcription 3)
- Ska2 (spindle and kinetochore associated complex subunit 2)
- Hnrnpc (heterogeneous nuclear ribonucleoprotein C)
- Pnn (pinin)
- Kdm1a (lysine (K)-specific demethylase 1A)
- Mrpl22 (mitochondrial ribosomal protein L22)
- Bcs1l (BCS1 homolog, ubiquinol-cytochrome c reductase complex chaperone)
- Ezh2 (enhancer of zeste 2 polycomb repressive complex 2 subunit)
- Rnf2 (ring finger protein 2)
- Arid1a (AT-rich interaction domain 1A)
- Rab11a (RAB11A, member RAS oncogene family)
- Isca1 (iron-sulfur cluster assembly 1)
- Serpinb5 (serine (or cysteine) peptidase inhibitor, clade B, member 5)
- Gata4 (GATA binding protein 4)
- Xrcc1 (X-ray repair complementing 1)
- Nhlrc2 (NHL repeat containing 2)
- Chd1 (chromodomain helicase DNA binding protein 1)
- Ylpm1 (YLP motif containing 1)
- Lamb1 (laminin B1)
- Ndufa9 (NADH:ubiquinone oxidoreductase subunit A9)
- Mrpl44 (mitochondrial ribosomal protein L44)
- Bmpr2 (bone morphogenetic protein receptor type 2)
- Fastkd5 (FAST kinase domains 5)
- Rbm14 (RNA binding motif protein 14)
- Cops5 (COP9 signalosome subunit 5)
- Cxxc1 (CXXC finger protein 1)
- Smad4 (SMAD family member 4)
- Syf2 (SYF2 homolog, RNA splicing factor (S. cerevisiae))
- Hnf1b (HNF1 homeobox B)
- Hlcs (holocarboxylase synthetase (biotin- [propriony-Coenzyme A-carboxylase (ATP-hydrolysing)] ligase))
- Setd1a (SET domain containing 1A)
- Washc4 (WASH complex subunit 4)
- Ddx59 (DEAD box helicase 59)
- Ube2m (ubiquitin-conjugating enzyme E2M)
- Atad3a (ATPase family, AAA domain containing 3A)
- Wnt3 (WNT family member 3)
- Ctnnb1 (catenin beta 1)
- Borcs6 (BLOC-1 related complex subunit 6)
- Strn3 (striatin, calmodulin binding protein 3)
- Foxd3 (forkhead box D3)
- Smad2 (SMAD family member 2)
- Cops3 (COP9 signalosome subunit 3)
- Lmbrd1 (LMBR1 domain containing 1)
- Nars2 (asparaginyl-tRNA synthetase 2 (mitochondrial)(putative))
- Cenpo (centromere protein O)
- Rab7 (RAB7, member RAS oncogene family)
- Tpk1 (thiamine pyrophosphokinase)
- Eif4g2 (eukaryotic translation initiation factor 4, gamma 2)
- Armc5 (armadillo repeat containing 5)
- Ccdc59 (coiled-coil domain containing 59)
- Actr8 (ARP8 actin-related protein 8)
- Txnrd1 (thioredoxin reductase 1)
- Nf2 (neurofibromin 2)
- Gclc (glutamate-cysteine ligase, catalytic subunit)
- Taf13 (TATA-box binding protein associated factor 13)
- Pik3c3 (phosphatidylinositol 3-kinase catalytic subunit type 3)
- Mrpl3 (mitochondrial ribosomal protein L3)
- Glrx3 (glutaredoxin 3)
- Dolk (dolichol kinase)
- Zbtb17 (zinc finger and BTB domain containing 17)
- Trim59 (tripartite motif-containing 59)
- Ext2 (exostosin glycosyltransferase 2)
- Alg13 (asparagine-linked glycosylation 13)
- Mrps22 (mitochondrial ribosomal protein S22)
- Myh9 (myosin, heavy polypeptide 9, non-muscle)
- Sbds (SBDS ribosome maturation factor)
- Ndufa13 (NADH:ubiquinone oxidoreductase subunit A13)
- Arc (activity regulated cytoskeletal-associated protein)
- Mars2 (methionine-tRNA synthetase 2 (mitochondrial))
- Ext1 (exostosin glycosyltransferase 1)
- Ap2s1 (adaptor-related protein complex 2, sigma 1 subunit)
- Ndufs8 (NADH:ubiquinone oxidoreductase core subunit S8)
- Timm22 (translocase of inner mitochondrial membrane 22)
- Hira (histone cell cycle regulator)
- Clpx (caseinolytic mitochondrial matrix peptidase chaperone subunit)
- Arpp19 (cAMP-regulated phosphoprotein 19)
- Pax3 (paired box 3)
- Mesd (mesoderm development LRP chaperone)
- Mrps18c (mitochondrial ribosomal protein S18C)
- Sptssa (serine palmitoyltransferase, small subunit A)
- Exosc1 (exosome component 1)
- Tjp2 (tight junction protein 2)
- Tfap2c (transcription factor AP-2, gamma)
- Elof1 (ELF1 homolog, elongation factor 1)
- Gpx4 (glutathione peroxidase 4)
- Sdhaf2 (succinate dehydrogenase complex assembly factor 2)
- Ipo11 (importin 11)
- Metap2 (methionine aminopeptidase 2)

Gene set: Failure To Gastrulate MP:0001696
